Reactome Pathways 2024
Organism: Homo sapiens
Source: Enrichr
Each entry lists genes taking part in a curated pathway.

AMPK Inhibits chREBP Transcriptional Activation Activity: ADIPOQ, ADIPOR1, ADIPOR2, MLXIPL, PRKAA2, PRKAB2, PRKAG2, STK11
APEX1-Independent Resolution Of AP Sites Via The Single Nucleotide Replacement Pathway: LIG3, NEIL1, NEIL2, OGG1, PNKP, POLB, XRCC1
ARMS-mediated Activation: BRAF, CRK, KIDINS220, NGF, NTRK1, RAP1A, YWHAB
Abacavir Transmembrane Transport: ABCB1, ABCG2, SLC22A1, SLC22A2, SLC22A3
Acetylcholine Inhibits Contraction Of Outer Hair Cells: CHRNA10, CHRNA9, KCNMA1, KCNMB1, KCNN2
Acrosome Reaction And Sperm Oocyte Membrane Binding: ACR, CD9, IZUMO1, IZUMO2, IZUMO3, IZUMO4
Activated NTRK2 Signals Through CDK5: BDNF, CDK5, CDK5R1, NTRK2, RAC1, TIAM1
Activated NTRK2 Signals Through FYN: BDNF, DOCK3, FYN, GRIN2B, NTRK2, RAC1, SRC
Activated NTRK2 Signals Through PI3K: BDNF, GAB1, GRB2, NTF4, NTRK2, PIK3CA, PIK3R1
Activated NTRK3 Signals Through PI3K: IRS1, NTF3, NTRK3, PIK3CA, PIK3R1, SRC
Activated NTRK3 Signals Through RAS: GRB2, HRAS, KRAS, NRAS, NTF3, NTRK3, SHC1, SOS1
Muscarinic Acetylcholine Receptors: CHRM1, CHRM2, CHRM3, CHRM4, CHRM5
Activation Of C3 And C5: C2, C3, C4A, C4B, C5, CFB, CFP
Activation Of NIMA Kinases NEK9, NEK6, NEK7: CCNB1, CCNB2, CDK1, NEK6, NEK7, NEK9, PLK1
Sodium-coupled Phosphate Cotransporters: SLC20A1, SLC20A2, SLC34A1, SLC34A2, SLC34A3
Activation Of NOXA And Translocation To Mitochondria: E2F1, PMAIP1, TFDP1, TFDP2, TP53
Activation Of RAC1 Downstream Of NMDARs: ARHGEF7, CALM1, CAMK1, CAMKK1, CAMKK2, GIT1, RAC1
Activation Of RAS In B Cells: HRAS, KRAS, NRAS, RASGRP1, RASGRP3
Activation Of TRKA Receptors: ADCYAP1, ADCYAP1R1, ADORA2A, NGF, NTRK1, NTRK2
Activation Of Caspases Through Apoptosome-Mediated Cleavage: APAF1, CASP3, CASP7, CASP9, CYCS, XIAP
Synthesis Of GDP-mannose: GMPPA, GMPPB, HK1, MPI, PMM1, PMM2
Acyl Chain Remodeling Of CL: HADHA, HADHB, LCLAT1, PLA2G4A, PLA2G6, TAFAZZIN
Acyl Chain Remodeling Of DAG And TAG: AWAT2, DGAT1, DGAT2, DGAT2L6, MGLL, PNPLA2, PNPLA3
Alpha-oxidation Of Phytanate: ALDH3A2, HACL1, PECR, PHYH, SLC25A17, SLC27A2
Alternative Complement Activation: C3, CFB, CFD, CFP, GZMM
Interleukin-36 Pathway: IL38, IL1RAP, IL36R, IL36A, IL36B, IL36G, IL36RN
Arachidonate Production From DAG: ABHD12, ABHD6, DAGLA, DAGLB, MGLL
Aryl Hydrocarbon Receptor Signalling: AHR, AHRR, AIP, ARNT, ARNT2, HSP90AB1, PTGES3
rRNA Modification In The Mitochondrion: MRM1, MRM2, MRM3, MT-RNR1, MT-RNR2, MTERF4, NSUN4, TFB1M
Assembly Of Viral Components At The Budding Site: CALR, CANX, HA, M, XK, PNP
Regulation Of HMOX1 Expression And Activity: BACH1, HM13, HMOX1, MAFK, NFE2L2
Attachment Of GPI Anchor To uPAR: GPAA1, PGAP1, PIGK, PIGS, PIGT, PIGU, PLAUR
Beta Oxidation Of butanoyl-CoA To acetyl-CoA: ACADS, ACSM3, ACSM6, ECHS1, HADH
Beta Oxidation Of decanoyl-CoA To octanoyl-CoA-CoA: ACADM, ECHS1, HADH, HADHA, HADHB, MECR
Beta Oxidation Of hexanoyl-CoA To butanoyl-CoA: ACADS, ECHS1, HADH, HADHA, HADHB
Beta Oxidation Of lauroyl-CoA To decanoyl-CoA-CoA: ACADL, ECHS1, HADH, HADHA, HADHB
Beta Oxidation Of octanoyl-CoA To hexanoyl-CoA: ACADM, ECHS1, HADH, HADHA, HADHB
Binding Of TCF LEF CTNNB1 To Target Gene Promoters: AXIN2, CTNNB1, LEF1, MYC, RUNX3, TCF7, TCF7L1, TCF7L2
Biosynthesis Of E-series 18(S)-resolvins: ALOX15, ALOX5, GPX4, HPGD, LTA4H
Biosynthesis Of EPA-derived SPMs: ALOX15, ALOX5, GPX4, HPGD, LTA4H, PTGS2
